Disease: torsion dystonia 7
Species: Homo sapiens
Database: Rat Genome Database disease ontology annotations
Description: A focal dystonia that is characterized by predominantly cervical dystonia that has material basis in autosomal dominant inheritance of variation in the chromosome region 18p.
Identifier: DOID:0090040
Synonyms: DYT7; primary adult-onset torsion dystonia; primary cervical dystonia; torsion dystonia, focal adult-onset
Parent terms: is a autosomal dominant disease; is a focal dystonia
Evidence codes: EXP inferred from experiment

Genes annotated directly (1):
- CIZ1 (CDKN1A interacting zinc finger protein 1): EXP from CTD PMID:22447717
